Gene list: 17885619-Table3a
Species: Homo sapiens
Database: Harmonizome dataset GeneSigDB Published Gene Signatures
Study: PMID:17885619
Link: http://genesigdb.org/genesigdb/signaturedetail.jsp?signatureId=17885619-Table3a
Set type: PubMedID
Association: gene-PubMedID associations by PubMedID of publication reporting gene signature
Measurement: association by data aggregation

Genes (48):
- MED13L (mediator complex subunit 13L)
- RBBP8 (RB binding protein 8, endonuclease)
- DNAJC9 (DnaJ heat shock protein family (Hsp40) member C9)
- TYMS (thymidylate synthetase)
- CCND1 (cyclin D1)
- NME1-NME2 (NME1-NME2 readthrough)
- NRIP1 (nuclear receptor interacting protein 1)
- MREG (melanoregulin)
- NUSAP1 (nucleolar and spindle associated protein 1)
- PAICS (phosphoribosylaminoimidazole carboxylase and phosphoribosylaminoimidazolesuccinocarboxamide synthase)
- MZT2A (mitotic spindle organizing protein 2A)
- PBK (PDZ binding kinase)
- DHFR (dihydrofolate reductase)
- MTHFD2 (methylenetetrahydrofolate dehydrogenase (NADP+ dependent) 2, methenyltetrahydrofolate cyclohydrolase)
- DLG5 (discs large MAGUK scaffold protein 5)
- SUB1 (SUB1 regulator of transcription)
- MAD2L1 (mitotic arrest deficient 2 like 1)
- CENPU (centromere protein U)
- SLC7A1 (solute carrier family 7 member 1)
- FEN1 (flap structure-specific endonuclease 1)
- RACGAP1 (Rac GTPase activating protein 1)
- FKBP4 (FKBP prolyl isomerase 4)
- SERPINA3 (serpin family A member 3)
- OLA1 (Obg like ATPase 1)
- TFF3 (trefoil factor 3)
- ZNF587 (zinc finger protein 587)
- IER3 (immediate early response 3)
- CCNB1 (cyclin B1)
- DDX39A (DExD-box helicase 39A)
- ZWINT (ZW10 interacting kinetochore protein)
- KPNA1 (karyopherin subunit alpha 1)
- COX6C (cytochrome c oxidase subunit 6C)
- CA12 (carbonic anhydrase 12)
- ABAT (4-aminobutyrate aminotransferase)
- BAZ1A (bromodomain adjacent to zinc finger domain 1A)
- HMGB2 (high mobility group box 2)
- SHCBP1 (SHC binding and spindle associated 1)
- NCAPG (non-SMC condensin I complex subunit G)
- IARS1 (isoleucyl-tRNA synthetase 1)
- KPNA2 (karyopherin subunit alpha 2)
- IRS1 (insulin receptor substrate 1)
- TPBG (trophoblast glycoprotein)
- ECT2 (epithelial cell transforming 2)
- CDK1 (cyclin dependent kinase 1)
- PCLAF (PCNA clamp associated factor)
- RER1 (retention in endoplasmic reticulum sorting receptor 1)
- BUB3 (BUB3 mitotic checkpoint protein)
- SRPK1 (SRSF protein kinase 1)
